SLCO5A1 (Homo sapiens): relations recorded in MSigDB transcription factor motif sets

SLCO5A1 has its expression controlled by ARNT; ATP12A; GATA4; HNF1A; JUN; LEF1; MEF2A; MYC; SP1; STAT3; VSX1.